Organism: Saccharomyces cerevisiae
Source: YeastEnrichr library GO Cellular Component 2018
Set type: genes annotated to a Gene Ontology cellular component

Genes (32):
BET1, BOS1, EMP24, EMP46, EMP47, ERP1, ERP2, ERP3, ERP4, ERP5, ERP6, ERV14, ERV15, ERV25, ERV29, ERV41, ERV46, GAP1, GAS1, GOT1, RER1, SEC16, SEC22, SLY1, SVP26,
UIP5, USO1, VTI1, YIF1, YIP1, YIP3, YOS1

Set: COPII-coated ER to Golgi transport vesicle (GO:0030134)
